Organism: Mus musculus
Source: Alliance of Genome Resources curated wild-type expression
Aspect: anatomical structure

Genes expressed here (35):
- Acta2 (actin alpha 2, smooth muscle, aorta): (TS17, immunohistochemistry) PMID:37470182; (TS14, RNA in situ) PMID:11124112
- Adamts9 (ADAM metallopeptidase with thrombospondin type 1 motif 9): (TS19, RNA in situ) PMID:15939373
- Akr1c6 (aldo-keto reductase family 1, member C6): (TS23, RNA in situ) PMID:21267068
- Aldh1a2 (aldehyde dehydrogenase family 1, subfamily A2): (TS13, RNA in situ) PMID:15175265
- Cdh5 (cadherin 5): (TS15, immunohistochemistry) PMID:9655490
- Col18a1 (collagen, type XVIII, alpha 1): (TS21, immunohistochemistry) PMID:15188432
- Col5a1 (collagen, type V, alpha 1): (TS19, RNA in situ) PMID:15383546; (TS18, RNA in situ) PMID:15383546
- Cxcl12 (C-X-C motif chemokine ligand 12): (TS17, RNA in situ) PMID:10479460
- Cxcr4 (C-X-C motif chemokine receptor 4): (TS20, RNA in situ) PMID:10479460
- Dmd (dystrophin, muscular dystrophy): (TS20, RNA in situ) PMID:1429837
- Egfl7 (EGF-like domain 7): (TS26, RNA in situ) PMID:24751645; (TS26, immunohistochemistry) PMID:24751645; 4 more
- Elk3 (ETS transcription factor ELK3): (TS13, RNA in situ) PMID:11287193
- Emcn (endomucin): (TS15, immunohistochemistry) PMID:42093611; (TS14, immunohistochemistry) PMID:42093611; 2 more
- Eng (endoglin): (TS14, knock-in reporter) PMID:10562296; (TS15, knock-in reporter) PMID:10562296
- Epor (erythropoietin receptor): (TS14, RNA in situ) PMID:15531367
- Erg (ETS transcription factor): (TS13, RNA in situ) PMID:10704859
- Fgfr1 (fibroblast growth factor receptor 1): (TS12, immunohistochemistry) PMID:28389228
- Foxf1 (forkhead box F1): (TS15, RNA in situ) PMID:11124112
- Hba-x (hemoglobin X, alpha-like embryonic chain in Hba complex): (TS13, RNA in situ) PMID:11124112
- Hhex (hematopoietically expressed homeobox): (TS13, RNA in situ) PMID:9389666
- Icam2 (intercellular adhesion molecule 2): (TS13, immunohistochemistry) PMID:15175265
- Kdr (kinase insert domain protein receptor): (TS17, RNA in situ) PMID:9806910; (TS13, immunohistochemistry) PMID:14573518; 3 more
- Nup210 (nucleoporin 210): (TS21, RNA in situ) PMID:10469352
- Ociad1 (OCIA domain containing 1): (TS13, immunohistochemistry) PMID:12889067; (TS19, immunohistochemistry) PMID:12889067
- Pecam1 (platelet/endothelial cell adhesion molecule 1): (TS17, immunohistochemistry) PMID:9806910; (TS17, immunohistochemistry) PMID:12668638; 18 more
- Postn (periostin, osteoblast specific factor): (TS14, RNA in situ) PMID:11335131
- Rara (retinoic acid receptor, alpha): (TS13, immunohistochemistry) PMID:15175265
- Rasip1 (Ras interacting protein 1): (TS15, RNA in situ) PMID:12644598
- Sgk1 (serum/glucocorticoid regulated kinase 1): (TS15, RNA in situ) PMID:14613977; (TS14, RNA in situ) PMID:14613977; 1 more
- Slc40a1 (solute carrier family 40 (iron-regulated transporter), member 1): (TS15, immunohistochemistry) PMID:16787915
- Stab1 (stabilin 1): (TS16, RNA in situ) PMID:15907457; (TS20, RNA in situ) PMID:15907457
- Sulf1 (sulfatase 1): (TS22, RNA in situ) PMID:17116694
- Tfrc (transferrin receptor): (TS15, immunohistochemistry) PMID:16787915
- Tgfb1 (transforming growth factor, beta 1): (TS13, immunohistochemistry) PMID:15175265
- Tll1 (tolloid-like): (TS13, RNA in situ) PMID:10331975

Further genes annotated to more specific terms (31):
Ahnak, Akt1, Ambp, Amer1, Asb4, Bmp4, Cd34, Col4a5, Cxcl15, Cyp26a1, Dact2, Dgkz, Dll4, Ecscr, Efnb2, Flt4, Fn1, Gata3, Gnas, Inhbb, Itga4, Msx1, Pitx1, Prl8a2, Slit3,
Synm, Tie1, Twist1, Vhl, Vim, Vwf

Structure: extraembryonic vascular system
Identifier: EMAPA:16370
Parent terms: part of extraembryonic component
Child terms with annotated genes: extraembryonic arterial system (16); extraembryonic venous system (19); extraembryonic blood vessel (17)
